microtubule cytoskeleton organization
Xenopus laevis, Gene Ontology annotations

A process that is carried out at the cellular level which results in the assembly, arrangement of constituent parts, or disassembly of cytoskeletal structures comprising microtubules and their associated proteins.

Identifier: GO:0000226
Synonyms: microtubule cytoskeleton organisation
Parent terms: is a cytoskeleton organization; is a microtubule-based process
Child terms with annotated genes: microtubule bundle formation (31); microtubule nucleation (14); spindle organization (45); establishment or maintenance of microtubule cytoskeleton polarity (2); microtubule organizing center organization (47); microtubule polymerization or depolymerization (21); cytoplasmic microtubule organization (10); microtubule anchoring (8); microtubule severing (10); establishment of spindle localization (7); microtubule cytoskeleton organization involved in mitosis (24)
Aspect: biological process
Evidence codes: IEA electronic annotation; ISS sequence or structural similarity

Genes annotated directly (3):
- bccip.L (BRCA2 and CDKN1A interacting protein L homeolog): acts upstream of or within, ISS
- gapdh.S (glyceraldehyde-3-phosphate dehydrogenase S homeolog): acts upstream of or within, ISS
- camsap1.S (calmodulin regulated spectrin associated protein 1 S homeolog): acts upstream of or within, ISS

Genes annotated directly: acts upstream of or within, IEA (31):
katna1.S, map6.S, nusap1.S, tubgcp3.L, nusap1.L, map1b.L, map7d2.L, map1a.S, aurka.L, map7d2.S, katnal1.L, prc1.S, map7d1.L, prc1.2.S, prc1.2.L, map6.L, tubgcp3.S, tubgcp4.S, spast.L, map7d1.S, cdk5rap2.L, dst.L, prc1.L, tubgcp4.L, tubgcp6.L,
aurka.S, tubgcp2.L, map1b.S, spast.S, map7.S, katnal1.S

Further genes annotated to more specific terms (131):
dclk1.S dnaaf8.L clasp1.L tacc3.S cep192.L ntmt1.S zmynd10.L cep44.L rbm14.S tubg1.L dnaaf11.L dnah3.S pclaf.S birc5l.S ssx2ip.S ccdc39.L cfap46.L ntmt1.L ckap5.S dcx.L daw1.S tacc3.L poc1b.L drc1.L dctn1.L
ccp110.L cfap44.L cep350.S dvl1.L ndc80.S tacc2.S knstrn.L cenpe.L kif2c.L dvl2.L cep152.L intu.S aspm.L kif2a.L cep20.L uvrag.S dnaaf10.L lzts2.L aurkb.L incenp.L spdl1.S kif19.S haus7.S e2f4.S dvl1.S
tpx2.L rsph9.L cep43.L znf207.S camsap3.L tppp3.L incenp.S ckap5.L birc5l.L drc2.S haus8.L cdca9.S kiz.S tacc1.L map9.L plk1.S rbm14.L pafah1b1.S tppp3.S hook3.L katnb1.L aurkb.S sass6.L rbm4.L dnah12.L
haus2.L kif24.L spice1.L pafah1b1.L spef1.S cntrob.L plk4.L katnb1.S odad3.L haus6.L cep126.L stmn1.L ndc80.L sclt1.S ssx2ip.L katnal2.L dcx.S poc5.L nde1.L haus6.S pierce1.S drg1.L cdca8.L odad4.L nde1.S
mcidas.S hook3.S haus4.L spc25.L fgf13.L cep70.L ccp110.S dnaaf3.L haus3l.L haus5.L hook1.S dvl3.S cdc20b.L tacc1.S cep63.L spdl1.L pcm1.L clasp1.S hook1.L dnaaf6.L dvl3.L uvrag.L lzts2.S tubg1.S cep350.L
dnaaf19.L clxn.S hook2.L ccdc78.S KIAA0753.S dnaaf2.L
